Phenotype: nucleus
Species: Drosophila melanogaster
Database: FlyBase phenotype annotations (phenotypic class, or the anatomical structure affected)

Genes whose perturbation gives this phenotype (219):
- 2L1668: 2L1668<2L1668> (somatic clone) PMID:17603107
- Abl: Abl<2> (P-stage, somatic clone - tissue specific) PMID:38533736
- Acf: Acf<2> (blastoderm stage) PMID:20843858
- AGO2: AGO2<414> (embryonic stage 4) PMID:16024657
- Amnionless: Amnionless<NSI-1> (larval stage) PMID:34738617; Amnionless<3> (larval stage) PMID:34738617
- Amph: Amph<2J6> (third instar larval stage) PMID:30093550; Amph<26> PMID:28637766
- Apc2: Apc2<d40> (embryonic stage 4, germline clone) PMID:11584277; Apc2<ΔS> (embryonic stage 4, germline clone) PMID:11584277; Apc2<c9> (embryonic stage 4, germline clone) PMID:16720878; 4 more
- Arf6: Arf6<ΔKG1> (embryonic stage, maternal effect) PMID:26556630
- ari-1: ari-1<B> (third instar larval stage) PMID:29689197; ari-1<A> (third instar larval stage) PMID:29689197; ari-1<D> (third instar larval stage) PMID:29689197; 1 more
- Arl1 (ADP ribosylation factor-like 1): Arl1<1> PMID:16882688; Arl1<1> (embryonic stage 4) PMID:16882688
- arm: arm<3> (embryonic stage 4, germline clone) PMID:11584277
- Arp53D: Arp53D<KO> (embryonic stage, parental effect) PMID:34282725
- Arpc1: Arpc1<R337st> (embryonic stage 4, germline clone, non-rescuable maternal effect) PMID:11854309; Arpc1<Q25sd> (germ-line clone) PMID:11854308
- Arv1: Arv1<G18767> (adult stage, female) PMID:27104745
- asl: asl<mecD> (P-stage) PMID:27185836
- asun (asunder): asun<f02815> PMID:19357193
- Atg101: Atg101<6h> (adult stage) PMID:30760524
- Atg9: Atg9<B5> (female) PMID:31740789
- atlas: atlas<Δ> (spermatogenesis) PMID:34478447
- aurA: aurA<unspecified> (embryonic stage)
- aurB: aurB<35.33> (germline clone) PMID:23948252; aurB<2A43> (germline clone) PMID:23948252; aurB<L27> (adult stage, somatic clone) PMID:30298781; 1 more
- BHD: BHD<null> PMID:23799055
- BigH1: BigH1<HHH> (decreased number, embryonic stage) PMID:32710625; BigH1<BHB> (embryonic stage) PMID:32710625; BigH1<HBH> (embryonic stage) PMID:32710625; 1 more
- bocks: bocks<DP01391> PMID:28637766
- bol: bol<M-introns.KO> (spermatogenesis) PMID:33177084; bol<intron3.KO> (spermatogenesis) PMID:33177084
- borr (borealin-related): borr<E133> (somatic clone) PMID:16224046
- BRWD3: BRWD3<s5349> PMID:25666827
- Bsg: Bsg<δ265> PMID:19782733
- BubR1: BubR1<Rev1> PMID:16162651
- cal1 (chromosome alignment defect 1): cal1<2k32> PMID:23979936; cal1<c03646> (embryonic stage) PMID:20940262
- CAP: CAP<49e> (embryonic stage) PMID:34323270
- Cdk1: Cdk1<E1-24> (pupal stage, somatic clone, temperature conditional) PMID:9342048
- CG12104: Tox4<null> (female limited) PMID:40347473
- CG12744: CG12744<GE13306> (adult stage) PMID:29074370
- CG6066: Nkap<1> (larval stage, somatic clone - Minute background) PMID:38059855
- CG7483: CG7483<19> (germ-line clone) PMID:14973490
- chb: chb<S068607> (embryonic stage, maternal effect) PMID:10747094; chb<8> PMID:15240569; chb<7> PMID:15240569
- cnn: cnn<mfs8> (embryonic stage, maternal effect) PMID:10357928; cnn<mfs3> (embryonic stage, maternal effect) PMID:10357928; cnn<mfs2> (embryonic stage, maternal effect) PMID:10357928; 2 more
- ctp: ctp<exc39> PMID:15829565
- Cubn: Cubn<B2> (larval stage) PMID:34738617
- Cubn2: Cubn2<E3-1> (larval stage) PMID:34738617
- CycE: CycE<AR95> (somatic clone, spermatogenesis) PMID:35545055
- dal: dal<1> (embryonic stage 4) PMID:10209095
- dally: dally<hs.PJ> (embryonic stage) PMID:10421371
- Dark: Dark<82> PMID:16540507
- dbf: dbf<1> (increased number, male) PMID:31645358
- DCAF12 (DDB1 and CUL4 associated factor 12): DCAF12<Δ51> PMID:30670470
- Det (Deterin): Det<Z2775> (ectopic, heat sensitive) PMID:21865602
- Dg: Dg<O86> (pupal stage, somatic clone) PMID:21943192
- Dhc64C (Dynein heavy chain 64C): Dhc64C<unspecified> (embryonic stage 4) PMID:10444068
- dia: dia<5> (embryonic stage, germline clone) PMID:10751177
- DNaseII: DNaseII<lo> (germline clone, oogenesis stage S14) PMID:19557011; DNaseII<lo> (oogenesis stage S14) PMID:19557011
- dod: dod<EY03779> (adult stage) PMID:34525372
- dor: dor<8> (larval stage) PMID:34738617
- Dp1: Dp1<15.1> (embryonic stage, maternal effect) PMID:15380062
- drn: drn<1> (embryonic stage) PMID:36861793
- E2f1: E2f1<rM729> (somatic clone, third instar larval stage) PMID:30735663
- east (enhanced adult sensory threshold): east<hop-1> (embryonic stage 4, maternal effect) PMID:12665554; east<hop-5> (embryonic stage 4, maternal effect) PMID:12665554
- Eb1: Eb1<B13> (embryonic stage 4, maternal effect) PMID:19279137
- eIF4E1: eIF4E1<Scim-b> (larval stage) PMID:11290718; eIF4E1<Scim-a> (larval stage) PMID:11290718
- Elp6: Elp6<1>
- ens: ens<swo> (embryonic stage 16) PMID:30626718; ens<swo> (third instar larval stage) PMID:24492984
- Erk7 (Extracellularly regulated kinase 7): Erk7<1> PMID:33369866
- Fmr1: Fmr1<3> (embryonic cycle 13) PMID:16888325
- fs(1)Ya (female sterile (1) Young arrest): fs(1)Ya<2> PMID:19627584
- fs(2)A9: fs(2)A9<8-854> (pre-blastoderm stage) PMID:4363796; fs(2)A9<7-1102> (pre-blastoderm stage) PMID:4363796
- gammaTub37C: γTub37C<3> PMID:24677508
- Gcna: Gcna<KO> (embryonic stage, maternal effect) PMID:31839537
- Gel: Gel<9.3> (embryonic stage 16, increased number) PMID:34162956
- glob1: glob1<KG06649> (adult stage, female) PMID:27503269
- gnu: gnu<305> (embryonic stage, maternal effect) PMID:28555567; gnu<305> (oogenesis, oogenesis) PMID:9106167
- Graf: Graf<CR57> (embryonic stage 5, maternal effect) PMID:33835025
- Grip84: Grip84<PG36> (supernumerary) PMID:16236791; Grip84<PG36> PMID:16236791
- gt: gt<1> (third instar larval stage) PMID:20816678
- Haspin: Haspin<128> (larval stage) PMID:32750047; Haspin<PROM> (larval stage) PMID:32750047; Haspin<86> (third instar larval stage) PMID:32750047
- hkb: hkb<351> (embryonic stage) PMID:38275142
- Hsc70-4: Hsc70-4<Tag:FLAG> (spermatogenesis) PMID:33177084
- Hsp60C: Hsp60C<Tag:FLAG> (spermatogenesis) PMID:33177084
- Hus1-like (Hus1-like): Hus1-like<37> PMID:17327271
- Hyls1: Hyls1<56> (decreased number, embryonic stage, paternal effect) PMID:32509774
- Idh3b: Idh3b<2> (embryonic stage, maternal effect) PMID:28104670
- Incenp: Incenp<EC3747> PMID:16507586
- Ipo9: Ipo9<KO> (spermatogenesis) PMID:33632744
- JIL-1: JIL-1<EP3657> PMID:11371341
- Khc: Khc<27> PMID:24257625
- kirre: kirre<sps-1> (increased number, third instar larval stage) PMID:22792268
- klar: klar<1> PMID:28637766; klar<Δ1-18> (third instar larval stage) PMID:28716842; klar<marb-CD4> PMID:18820457
- koi: koi<80> PMID:18820457; koi<80> (third instar larval stage) PMID:28716842; koi<CB04483> (third instar larval stage) PMID:29689197
- kud: kud<KO> (third instar larval stage) PMID:28716842
- kuk: kuk<+t8.2> (embryonic stage) PMID:16458513; kuk<hs.PB> (embryonic stage 9) PMID:18494863; kuk<CS.hs> (embryonic stage 9) PMID:18494863; 1 more
- kur: kur<fs-kur> (gastrula stage) PMID:16458513; kur<fs-kur> (blastoderm stage) PMID:16458513
- Lam (Lamin): Lam<04643> PMID:18820457; Lam<K2> (larval stage) PMID:38261271
- LamC: LamC<EX187> (larval stage) PMID:19855837
- larp: larp<1>
- lds: lds<unspecified> (embryonic stage)
- lncRNA:CR43356: lncRNA:DREAMer<KO> (larval stage) PMID:39514671
- lncRNA:CR44420: lncRNA:CR44420<KO> (adult stage, male) PMID:27516619
- lncRNA:CR45542: lncRNA:CR45542<KO> (adult stage, male) PMID:27516619
- lok: lok<E51> (embryonic stage) PMID:12804777
- Mad: Mad<12> (somatic clone) PMID:23733344
- mars: mars<91> (conditional, embryonic stage 4) PMID:19174464
- mat(3)1: mat(3)1<1> (blastoderm stage, non-rescuable maternal effect) PMID:805069
- mei-41: mei-41<D3> (embryonic stage) PMID:29746464
- Mer: Mer<3> PMID:18186933
- mh (maternal haploid): mh<1> (embryonic stage) PMID:28108477; mh<1> (embryonic stage, increased number) PMID:34404481
- Mhc: Mhc<10> (P-stage) PMID:39163855
- mi: mi<ΔEY22> (somatic clone) PMID:19723762
- mip120: mip120<67> PMID:17403774
- mir-285: mir-285<KO.w-> (larval stage) PMID:28265104
- Mlp84B: Mlp84B<GFP,Tag:NLS(SV40-largeT)> (larval stage) PMID:23606669
- mmm: mmm<MB04232> (spermatogenesis) PMID:34822845
- Mps1: Mps1<PL00781> (germline clone) PMID:15556864
- ms(2)Fra-15: ms(2)Fra-15<Fra-15> PMID:18405358
- ms(2)Fra-4: ms(2)Fra-4<Fra-4> PMID:18405358
- ms(3)Z2203: ms(3)Z2203<Z2203> PMID:18405358
- ms(3)Z3741: ms(3)Z3741<Z3741> PMID:18405358; ms(3)Z3741<Z6027> PMID:18405358
- Msp300: Msp300<3prime> (third instar larval stage) PMID:22927463; Msp300<3prime> (third instar larval stage) PMID:29689197; Msp300<sz75> (embryonic stage) PMID:34323270; 3 more
- mspo: mspo<c26> (increased number) PMID:20708593
- Mst77F: Mst77F<1> PMID:15988027; Mst77F<Δ2> (spermatogenesis) PMID:27810970; Mst77F<Δ1> (spermatogenesis) PMID:27810970; 1 more
- Mst77Y-12: Mst77Y-12<βTub85D.PP> (spermatogenesis) PMID:37036962
- Mst77Y-3Ψ: Mst77Y-3Ψ<βTub85D.PP> (spermatogenesis) PMID:37036962
- mTor (mechanistic Target of rapamycin): mTor<k17004> PMID:17347671
- mus304: mus304<unspecified> (embryonic stage) PMID:10733527
- mxc: mxc<1> (third instar larval stage) PMID:37281385
- Myt1: Myt1<1> (adult stage, somatic clone) PMID:33207203
- nbs: nbs<2K> PMID:19520832
- Nct: Nct<ST1> (somatic clone, wandering third instar larval stage) PMID:16145661; Nct<ST2> (somatic clone, wandering third instar larval stage) PMID:16145661
- neb (nebbish): neb<k03903> (blastoderm stage, maternal effect) PMID:9230081
- nudE: nudE<39A> PMID:19417004
- nuf: nuf<1> (embryonic stage) PMID:14530382
- Ocrl: Ocrl<Δ3> (third instar larval stage) PMID:29028801
- okr: okr<AA> PMID:17327271
- Parp1: Parp1<CH1> PMID:12183365
- pav: pav<3C53> PMID:23979936
- PCNA: PCNA<2735> (embryonic stage 4) PMID:10747065; PCNA<B1> (embryonic stage 4) PMID:10747065
- ph-p: ph-p<409> (embryonic stage) PMID:16388795; ph-p<504> (embryonic stage) PMID:16388795
- Pif1: Pif1<167> (embryonic stage, maternal effect) PMID:31537623
- PIG-B (Phosphatidylinositol glycan anchor biosynthesis class B): PIG-B<13> (larval stage) PMID:38261271; PIG-B<CRP5> (larval stage) PMID:38261271
- Plp: Plp<5> (embryonic stage 16) PMID:30626718
- plu: plu<6> (embryonic stage) PMID:8313891; plu<2> (embryonic stage) PMID:1913810; plu<1> (embryonic stage) PMID:1913810; 3 more
- png (pan gu): png<3318> (maternal effect) PMID:9247640; png<1058> (oogenesis, oogenesis) PMID:9106167; png<3318> PMID:15737938; 7 more
- pnut: pnut<rN498> (embryonic stage, germline clone) PMID:10982405
- PolE2: PolE2<LL07627> PMID:24224125
- polo: polo<S025604> (embryonic stage) PMID:22814603
- Pp4-19C: Pp4-19C<unspecified> (third instar larval stage) PMID:28040742
- PpV: PpV<X9> (germline clone, maternal effect, pre-blastoderm stage) PMID:31484673; PpV<X9> (embryonic stage 4, germline clone, maternal effect) PMID:31484673
- Prosalpha4T1: Prosα4T1<SK2> (adult stage, male) PMID:29051389
- Prosalpha6T: Prosα6T<1> PMID:17728345
- prtp: prtp<Δ1> (larval stage) PMID:39205673
- ptc: ptc<S2> (oogenesis, somatic clone) PMID:10769240
- Pu: Pu<rWE67> (embryonic stage 4) PMID:7706401
- puc: puc<A251.1F3> (somatic clone) PMID:16542414
- Pxt: Pxt<f01000> PMID:18216169
- qrt: qrt<26> (embryonic stage, maternal effect, heat sensitive) PMID:2193767
- Rb97D: Rb97D<1> PMID:15988027
- Rca1: Rca1<2> (somatic clone) PMID:17099689
- RecQ5: RecQ5<D1> (maternal effect) PMID:19013260; RecQ5<D1> (maternal effect) PMID:21570978; RecQ5<D2> (maternal effect) PMID:19013260
- RhoGEF2: RhoGEF2<04291> (blastoderm stage, germline clone) PMID:15699213
- Rif1: Rif1<KO> (embryonic stage, maternal effect) PMID:29746464
- rin: rin<3> (increased number) PMID:24069162
- rod: rod<Z3> (embryonic stage) PMID:25616898
- Rok: Rok<unspecified> PMID:16123312
- RpL10Ab: RpL10Ab<KG09231> (germline clone) PMID:21726559; RpL10Ab<CB02653> (germline clone) PMID:21726559; RpL10Ab<c03865> (germline clone) PMID:21726559
- RpS5b: RpS5b<CRISPR> (oogenesis stage S8) PMID:34495316; RpS5b<CRISPR> (oogenesis stage S7) PMID:34495316
- rux: rux<hs.PT> (embryonic stage) PMID:12015119
- sac: sac<MB11257> (spermatogenesis) PMID:34822845
- salto (salto): salto<1> (spermatogenesis) PMID:30601696
- san: san<4> (embryonic stage 4, germline clone) PMID:18801358
- SCAR: SCAR<k13811> (embryonic stage 4, germline clone, non-rescuable maternal effect) PMID:11854309
- Scim25: Scim25<1> (larval stage) PMID:11290718
- sgg: sgg<M1-1> (embryonic stage 4, germline clone) PMID:11584277
- Shmt (Serine hydroxymethyl transferase): Shmt<X238> (embryonic stage) PMID:28515048
- sip2: sip2<7> (larval stage) PMID:30726162
- sls: sls<e4> PMID:11062264
- SMC5: SMC5<P7E8> (embryonic stage, maternal effect) PMID:27288507
- SMC6: SMC6<Δ35> (embryonic stage, maternal effect) PMID:27288507
- soti: soti<d01837-f02605> PMID:18434411
- Spc105R: Spc105R<IR8> PMID:23979936; Spc105R<3C157> PMID:23979936
- spg: spg<unspecified> (embryonic stage 4, maternal effect) PMID:805069
- sqh: sqh<1> (embryonic stage 4) PMID:14657248
- SRPK: SRPK<PL63> (embryonic stage 4) PMID:1905300
- ssh: ssh<1-11> (somatic clone) PMID:16169194
- ssp: ssp<598> PMID:20430750
- ssp3: ssp3<M3> (spermatogenesis) PMID:32527956; ssp3<M1> (spermatogenesis) PMID:32527956
- sti: sti<Z3-5829> (conditional - heat sensitive) PMID:18245345
- sun (stunted): sun<3> (embryonic cycle 13, germline clone, maternal effect) PMID:15834145; sun<3> (embryonic cycle 14, germline clone, maternal effect) PMID:15834145; sun<unspecified> (embryonic cycle 14, germline clone, maternal effect) PMID:15834145; 2 more
- sw: sw<1> PMID:15829565
- swa (swallow): swa<VA11> PMID:24677508
- Syp: Syp<e00286> (third instar larval stage) PMID:25171822
- Syx1A (Syntaxin 1A): Syx1A<L266> (embryonic stage, germline clone) PMID:9265652
- tacc: tacc<1> (embryonic stage) PMID:10637228
- tbrd-1: tbrd-1<2> PMID:25652540
- tbrd-2: tbrd-2<HR1> PMID:25652540
- tefu: tefu<atm-6> (third instar larval stage) PMID:28040742
- TER94: TER94<R152C.sfGFP> (larval stage) PMID:34160014; TER94<T259A.sfGFP> (larval stage) PMID:34160014; TER94<R188Q.sfGFP> (larval stage) PMID:34160014; 2 more
- Tm1: Tm1<G5> (embryonic stage 4) PMID:19567471
- Top1: Top1<hs.2> (embryonic stage 4) PMID:10885744
- Topors: Topors<Z4522> PMID:21900273; Topors<f05115> PMID:21900273; Topors<Z1837> PMID:21900273
- tous: tous<MB01614> (spermatogenesis) PMID:34822845
- Tsc1: Tsc1<unspecified> (larval stage, somatic clone) PMID:11348591
- tum (tumbleweed): tum<DH15> (extended germ band stage) PMID:16280552; tum<32a-20> PMID:23979936; tum<AR2> PMID:16280552
- tws: tws<430> (third instar larval stage) PMID:28040742
- Ubc10: Ubc10<NP2336> (third instar larval stage) PMID:29689197
- unc-45: unc-45<6C3-11> (germline clone) PMID:34856125; unc-45<4B4-10> (germline clone) PMID:34856125; unc-45<4F2-4> (germline clone) PMID:34856125
- Usp8 (Ubiquitin specific protease 8): Usp8<KO> (decreased number, germline clone, oogenesis) PMID:35587967
- Vps13: Vps13<c03628> (ectopic, female) PMID:32994170; Vps13<null> (ectopic, female) PMID:32994170
- Vps2: Vps2<2> (somatic clone - Minute background, third instar larval stage) PMID:23676709
- Vps28: Vps28<k16503> (embryonic stage, germline clone) PMID:15728719
- wam: wam<KO> (male) PMID:32387369
- wash: wash<Δ185> (larval stage) PMID:25754639
- WASp: WASp<3> (embryonic stage) PMID:34323270
- Wdr24: Wdr24<1> (cell autonomous, somatic clone) PMID:27166823
- Wee1: Wee1<ES1> (ectopic, embryonic stage 4, maternal effect) PMID:16139207; Wee1<ES1> (embryonic cycle 12) PMID:10790391; Wee1<ES1> (embryonic cycle 11) PMID:10790391
- wg: wg<l-12> PMID:20430750
- wupA: wupA<23437> (embryonic stage) PMID:19567471; wupA<PL87> (embryonic stage 4) PMID:19567471; wupA<PG31> (embryonic stage 4) PMID:19567471; 1 more
- Yeti: Yeti<LP1> (larval stage) PMID:24652835
- Ykt6: Ykt6<C> (germline clone, increased number) PMID:34856414
- zld: zld<unspecified> (pre-blastoderm stage) PMID:16525017; zld<294> (embryonic stage, germline clone) PMID:18931655
- Zw10: Zw10<16> (embryonic stage, germline clone) PMID:7914521; Zw10<4> (embryonic stage, germline clone) PMID:7914521; Zw10<17> (embryonic stage, germline clone) PMID:7914521
